Organism: Danio rerio
Source: Alliance of Genome Resources curated wild-type expression
Aspect: zebrafish anatomy

Genes expressed here (20):
- ca2 (carbonic anhydrase 2): (Larval:Protruding-mouth, immunohistochemistry) PMID:15844196
- chga (chromogranin A): (Larval:Protruding-mouth, RNA in situ); (Larval:Day 5, RNA in situ); 2 more
- dhrs12la (dehydrogenase/reductase 12-like a): (Larval:Day 5, RNA in situ)
- egfra (epidermal growth factor receptor a (erythroblastic leukemia viral (v-erb-b) oncogene homolog, avian)): (Larval:Day 5, RNA in situ) PMID:31763451
- egr2b (early growth response 2b): (Larval:Day 4, RNA in situ) PMID:15797019; (Larval:Day 4, RNA in situ) PMID:16875686
- erbb3a (erb-b2 receptor tyrosine kinase 3a): (Larval:Days 14-20, RNA in situ) PMID:18508863
- erbb3b (erb-b2 receptor tyrosine kinase 3b): (Larval:Days 14-20, RNA in situ) PMID:18508863
- foxd3 (forkhead box D3): (Pharyngula:Prim-15, RNA in situ) PMID:16839543; (Hatching:Long-pec, RNA in situ) PMID:22589745; 5 more
- gapdh (glyceraldehyde-3-phosphate dehydrogenase): (Hatching:Long-pec, RNA in situ) PMID:26714454
- gfap: (Larval:Protruding-mouth, RNA in situ) PMID:15731351; (Hatching:Pec-fin, immunohistochemistry) PMID:15680358
- mag (myelin associated glycoprotein): (Hatching:Long-pec, RNA in situ) PMID:26714454
- mbpa (myelin basic protein a): (Larval:Day 4, RNA in situ) PMID:29409755; (Larval:Day 5, RNA in situ) PMID:16839543; 8 more
- mbpb (myelin basic protein b): (Larval:Day 5, RNA in situ) PMID:24040667
- nrp2b (neuropilin 2b): (Pharyngula:Prim-25, RNA in situ); (Pharyngula:Prim-15, RNA in situ)
- olig2 (oligodendrocyte lineage transcription factor 2): (Pharyngula:Prim-25, RNA in situ) PMID:15677724
- plp1a (proteolipid protein 1a): (Larval:Day 5, RNA in situ) PMID:15677724
- rtn4a (reticulon 4a): (Adult, immunohistochemistry) PMID:20007473
- slc1a3a (solute carrier family 1 member 3a): (Larval:Protruding-mouth, RNA in situ) PMID:20429920
- sox10 (SRY-box transcription factor 10): (Pharyngula:Prim-25, RNA in situ) PMID:18417109; (Pharyngula:Prim-25, RNA in situ) PMID:11684650; 3 more
- sox2 (SRY-box transcription factor 2): (Larval:Day 5, RNA in situ) PMID:31763451

Further genes annotated to more specific terms (51):
- abhd12 (abhydrolase domain containing 12, lysophospholipase)
- adgrg6 (adhesion G protein-coupled receptor G6)
- cahz (carbonic anhydrase)
- cldnk (claudin k)
- clrn1 (clarin 1)
- crb2a
- dnajc2 (DnaJ heat shock protein family (Hsp40) member C2)
- elovl2 (ELOVL fatty acid elongase 2)
- gdf10a (growth differentiation factor 10a)
- gdf10b (growth differentiation factor 10b)
- gjd2a
- gjd2b (gap junction protein delta 2b)
- glula (glutamate-ammonia ligase (glutamine synthase) a)
- grik2 (glutamate ionotropic receptor kainate type subunit 2)
- grm5a (glutamate metabotropic receptor 5a)
- grm5b (glutamate metabotropic receptor 5b)
- hepacama
- hes1 (hes family bHLH transcription factor 1)
- hspd1 (heat shock protein family D (Hsp60) member 1)
- mdka (midkine a)
- mirlet7f (microRNA let7f)
- mmp2 (matrix metallopeptidase 2)
- mpz (myelin protein zero)
- myrf (myelin regulatory factor)
- neurog1 (neurogenin 1)
- nkx2.2a (NK2 homeobox 2a)
- notch1a (notch receptor 1a)
- notch1b (notch receptor 1b)
- notch3 (notch receptor 3)
- olig1 (oligodendrocyte transcription factor 1)
- opn9 (opsin 9)
- panx1b (pannexin 1b)
- pax6a (paired box 6a)
- plp1b (proteolipid protein 1b)
- prdm13 (PR domain containing 13)
- ptf1a (pancreas associated transcription factor 1a)
- rlbp1a (retinaldehyde binding protein 1a)
- rnf41 (ring finger protein 41)
- rpe65c (retinoid isomerohydrolase RPE65 c)
- rtn4b (reticulon 4b)
- scn1bb (sodium channel, voltage-gated, type I, beta b)
- serpine3 (serpin peptidase inhibitor, clade E (nexin, plasminogen activator inhibitor type 1), member 3)
- slc1a2b (solute carrier family 1 member 2b)
- stil (STIL centriolar assembly protein)
- swap70b
- tgfb3 (transforming growth factor, beta 3)
- ush1c (Usher syndrome 1C)
- vim (vimentin)
- vsx2 (visual system homeobox 2)
- wnt9a (wingless-type MMTV integration site family, member 9A)
- znf488 (zinc finger protein 488)

Structure: glial cell
A non-neuronal cell of the nervous system. They not only provide physical support, but also respond to injury, regulate the ionic and chemical composition of the extracellular milieu. Guide neuronal migration during development, and exchange metabolites with neurons.
Identifier: ZFA:0009073
Synonyms: neuroglia
Parent terms: is a anatomical entity; is a cell; part of nervous system
Child terms with annotated genes: glial cell (sensu Vertebrata) (63)
